# PMC8335898-12864 2021 7904 MOESM3 ESM.xlsx-down Fts Vs Fs-Unnamed 7

Organism: Homo sapiens
Source: Enrichr library Rummagene signatures
Set type: gene sets mined from supplementary tables of open-access papers
Resource: https://rummagene.com/

Labelled down (245):
ABLIM2 ACHE ADAM10 ADAM19 ADAMTS2 ADD3 AGXT2 ALPK2 ANKRD34B AP1M1 AP4E1 APOB ARMC10 ARSB ATP2B1 B4GALNT4 BICD1 BMP5 BMP7 BMPR1B BMX BRINP1 CA13 CACNA1B CACNA1H
CACNG8 CALB1 CALY CCDC126 CCDC22 CCDC59 CCDC85A CDH15 CDH17 CDH2 CDYL2 CEP97 CHD1 CILP CLVS2 CMYA5 CNNM1 CNOT6L CPD CPLX1 CRMP1 CRTC2 CSF2RB CUL1 CYP24A1
DAPK2 DCBLD1 DDT DDTL DENND2C DGKG DLGAP3 DOCK10 DPY19L3 ECPAS ENG EP400 EPB42 EPN2 EPN3 FAM117A FAM222A FAM234B FBXL20 FBXW4 FERMT3 FKBP3 FNDC1 FRS3 GALNT10
GCFC2 GGT5 GIPC1 GLOD5 GLS2 GNG10 GPC1 GPR33 GRK3 GRM5 HAND1 HCK HOXB8 HRH2 HS3ST3B1 IL12B IL16 ITGA3 ITGA5 JAK3 JAKMIP2 JAML KCTD13 KIAA0040 KIAA0930
KIF1B KIF5A KLHDC8A KLHL5 KRT1 KRT7 LANCL2 LDB2 LGI1 LIPK LKAAEAR1 LMO1 LPGAT1 LRP11 LRP3 LRRC24 LY6E LYSMD4 MAFF MAMDC4 MAPK8IP2 MATK MCUR1 MEGF9 MFAP5
MFN2 MIER2 MLXIPL MMP3 MNAT1 MPIG6B MPPED1 MRAP2 MRPL40 MRPS9 MT1X MT2A MUS81 MYD88 MYSM1 NAGK NFATC2 NFE2L3 NHEJ1 NHLH2 NNT NPTXR NQO1 NR4A2 NRCAM
NT5C2 NUDT15 PABPN1 PCDHGB1 PDYN PEX16 PGBD5 PHB1 PHF13 PHOX2B PKNOX1 PLIN2 PLOD3 PLSCR3 PLXDC1 POU6F2 PRICKLE2 PRKD2 PRMT7 PRPF6 PRSS21 PRSS35 PSEN1 PTX4 PYCARD
RAB20 RAB40A RAB40AL RAB40B RARS2 RBSN RIN3 RNF126 RNF34 RTF1 RUNX3 SAC3D1 SBF2 SCLT1 SELL SEMA5B SF3A3 SFXN4 SHISA7 SIPA1L1 SLC12A8 SLC25A4 SLC32A1 SLC38A7 SLC4A2
SLC7A6 SLC7A6OS SLCO3A1 SNCB SOX11 SSBP2 ST3GAL6 ST8SIA1 STK38 STX18 SUCNR1 SYNGR2 TADA2B TAF5L TAFA5 TBC1D10A TENT4B TFDP1 TFDP3 TMEM200A TMEM247 TMEM63A TOMM70 TPRN TRAK1
TRIM2 TWNK UBOX5 USP4 VPS29 VPS51 VWA5B2 VWF VXN WDR6 YTHDC1 ZAR1L ZC3H6 ZDBF2 ZIC4 ZMYM1 ZNF180 ZNF217 ZNF292 ZNF536

Study: PMC8335898
